# acid-thiol ligase activity

Organism: Gallus gallus
Source: Gene Ontology annotations
Aspect: molecular function
Evidence codes: IEA electronic annotation

Catalysis of the joining of an acid and a thiol via a carbon-sulfur bond, with the concomitant hydrolysis of the diphosphate bond in ATP or a similar triphosphate.

Genes annotated directly (1):
- SUCLG1 (succinate-CoA ligase alpha subunit): contributes to, IEA

Further genes annotated to more specific terms (24):
A0A8V1AE78, AACS, ACSBG1, ACSBG2, ACSF2, ACSF3, ACSL1, ACSL3, ACSL4, ACSL5, ACSL6, ACSM3, ACSM4, ACSM5, ACSS1A, ACSS1B, ACSS2, ACSS3, SLC27A1, SLC27A2, SLC27A4, SLC27A6, SUCLA2, SUCLG2

Identifier: GO:0016878
Parent terms: is a ligase activity, forming carbon-sulfur bonds
Child terms with annotated genes: fatty acid ligase activity (21); CoA-ligase activity (25)
